# SPT3 (transcriptional regulator SPT3)

Organism: Saccharomyces cerevisiae
Source: TFLink, small- and large-scale evidence

Targets (1):
- SER3 (phosphoglycerate dehydrogenase SER3)
